Organism: Mus musculus
Source: Enrichr library MGI Mammalian Phenotype 2017
Set type: genes associated with a phenotype

Genes (15):
- Vangl2 (VANGL planar cell polarity 2)
- Hic1 (hypermethylated in cancer 1)
- Gpc3 (glypican 3)
- Mab21l2 (mab-21-like 2)
- Smad1 (SMAD family member 1)
- Srd5a3 (steroid 5 alpha-reductase 3)
- Nr6a1 (nuclear receptor subfamily 6, group A, member 1)
- Fendrr (Foxf1 adjacent non-coding developmental regulatory RNA)
- Furin (furin, paired basic amino acid cleaving enzyme)
- Smad5 (SMAD family member 5)
- Hoxb4 (homeobox B4)
- TP63
- Porcn (porcupine O-acyltransferase)
- Yap1 (yes-associated protein 1)
- Tfap2a (transcription factor AP-2, alpha)

Set: MP:0003384 abnormal ventral body wall morphology
